Organism: Homo sapiens
Source: GenCC gene-disease validity submissions

Genes (1):
- PRKAR1A (protein kinase cAMP-dependent type I regulatory subunit alpha): definitive (autosomal dominant, Illumina) PMID:21651393 PMID:22464252

Disease: acrodysostosis with multiple hormone resistance
Identifier: MONDO:0017240
